microRNA set: Kpna2
Species: Mus musculus
Database: miEAA, miRTarBase mature

microRNAs (2):
mmu-miR-26a-5p, mmu-miR-26b-5p
